GO term: C5-methylcytidine-containing RNA reader activity
Species: Mus musculus
Database: Gene Ontology annotations
Description: A protein adaptor that recognizes and binds an RNA molecule modified by C5-methylcytidine.
Identifier: GO:0062153
Parent terms: is a protein-RNA adaptor activity
Aspect: molecular function
Evidence codes: IBA biological aspect of ancestor; IEA electronic annotation; ISO sequence orthology; ISS sequence or structural similarity

Genes annotated directly (7):
- Alyref (Aly/REF export factor): enables, ISS; ISO
- Alyref2 (Aly/REF export factor 2): enables, ISO
- Alyreffm1 (Aly/REF export factor family member 1): enables, ISO
- Alyreffm3 (Aly/REF export factor family member 3): enables, ISO
- C1qbp (complement component 1, q subcomponent binding protein): enables, IBA; ISO
- Ybx1 (Y box protein 1): enables, ISS; IEA; ISO
- Ythdf2 (YTH N6-methyladenosine RNA binding protein 2): enables, ISS; IEA; ISO
